protein transport variant WBPhenotype:0001864
Caenorhabditis elegans, WormEnrichr library Phenotypes WormBase 2018

Set type: genes associated with a phenotype

Genes (23):
- ani-1 (Anillin-like protein 1)
- ani-2 (Anillin-like protein 2)
- chc-1 (putative clathrin heavy chain 1)
- copb-1 (Coatomer subunit beta)
- copb-2 (putative coatomer subunit beta')
- copg-1 (Coatomer subunit gamma;putative coatomer subunit gamma)
- copz-1 (putative coatomer subunit zeta)
- hid-1 (Protein HID1)
- K12C11.1 (Peptidase M24 domain-containing protein;Xaa-Pro dipeptidase)
- rab-5 (small monomeric GTPase)
- sar-1 (Small COPII coat GTPase SAR1)
- sec-23 (Protein transport protein SEC23)
- sec-24.1 (Protein transport protein Sec24C)
- smo-1 (Small ubiquitin-related modifier)
- snap-29 (Soluble NSF attachment protein 29)
- unc-26 (Synaptojanin)
- vha-1 (V-type proton ATPase 16 kDa proteolipid subunit c 1)
- vha-13 (V-type proton ATPase catalytic subunit A)
- vha-19 (V-type proton ATPase subunit S1)
- vha-2 (V-type proton ATPase 16 kDa proteolipid subunit c 3)
- vha-4 (V-type proton ATPase 21 kDa proteolipid subunit c'')
- vha-9 (putative V-type proton ATPase subunit F)
- vps-34 (Phosphatidylinositol 3-kinase catalytic subunit type 3)
